Organism: Gallus gallus
Source: Gene Ontology annotations
Aspect: biological process
Evidence codes: IBA biological aspect of ancestor; IEA electronic annotation; ISS sequence or structural similarity

Genes annotated directly (4):
- CRIP1 (cysteine rich protein 1): involved in, IEA
- HAAO (3-hydroxyanthranilate 3,4-dioxygenase): involved in, IEA
- HVCN1 (hydrogen voltage gated channel 1): involved in, IEA; ISS
- PAM (peptidylglycine alpha-amidating monooxygenase): involved in, IEA

Genes annotated directly: involved in, IBA (4):
- SLC30A3 (solute carrier family 30 member 3)
- SLC30A4 (solute carrier family 30 member 4)
- SLC30A2 (solute carrier family 30 member 2)
- SLC30A8 (solute carrier family 30 member 8)

Further genes annotated to more specific terms (5):
GLRA1, MT3, MT4, SLC30A1, SLC30A10

GO term: response to zinc ion
Any process that results in a change in state or activity of a cell or an organism (in terms of movement, secretion, enzyme production, gene expression, etc.) as a result of a zinc ion stimulus.
Identifier: GO:0010043
Synonyms: response to zinc
Parent terms: is a response to metal ion
Child terms with annotated genes: cellular response to zinc ion (4); stress response to zinc ion (2)
